# clonorchiasis

Organism: Mus musculus
Source: Alliance of Genome Resources disease annotations
Evidence codes: IEA electronic annotation

A parasitic helminthiasis infectious disease that involves parasitic infection of the bile ducts of the liver by Clonorchis sinensis. The symptoms include abdominal pain, nausea, diarrhea, and eosinophilia. In long-standing infections, cholangitis, cholelithiasis, pancreatitis, and cholangiocarcinoma can develop.

Associated genes (3):
- Fas (Fas cell surface death receptor): marker via orthology, IEA based on FAS (Hsa), Fas (Rno)
- Fasl (Fas ligand): marker via orthology, IEA based on FASLG (Hsa), Faslg (Rno)
- Il33 (interleukin 33): marker via orthology, IEA based on IL33 (Hsa)

Identifier: DOID:13767
Synonyms: oriental liver fluke disease
Parent terms: is a liver disease; is a parasitic helminthiasis infectious disease
